# Patent Ductus Arteriosus

Organism: Homo sapiens
Source: Harmonizome dataset DisGeNET Gene-Disease Associations
Set type: disease
Association: gene-disease associations curated from genetic association studies
Measurement: genetic association by data aggregation from genome-wide association and other genetic association studies

OMIM mapping confirmed by DO. [SN]. (Human Disease Ontology, DOID_13832)

Genes (490):
SLC45A2, PIGN, FANCI, COL6A3, UBE2T, DNMT3A, PPP1CB, MAPK1, PIK3CG, PEX26, STPG4, TRIM29, CASP3, TGM2, RECK, NRP1, AURKB, HMOX1, TNFRSF10B, EIF4A2, RFC2, NQO1, ZHX2, EGLN3, TNF,
VPS33A, PIK3CA, ATP5F1D, WDR35, RAF1, KDR, DHCR24, NKX2-5, CHD7, DVL3, NLRP3, MFAP5, ALB, CREBBP, CD14, EP300, ARSD, PLAGL1, IL10, RIPK1, CEP120, ELN, TGFBR2, EIF4E, NEDD9,
TBX4, TRIP4, NR1I3, NFIX, PEX19, RAB23, POLR1A, VAV1, ITGA5, GATA6, ELAVL1, STAT3, SNRPB, PRDM6, BRCA2, GABRD, ICMT, LCN2, STIL, ATM, GSK3B, UBE2A, SMAD3, TBK1, MASP1,
OPRD1, VWF, PTGIR, ADAMTS10, VEGFA, AGTR1, G6PC3, BCOR, COL11A2, ABCC9, TYR, TMEM258, PLG, TSFM, NOTCH3, KRAS, BAZ1B, DYNLL1, PLB1, CRELD1, CCL2, AFF4, RBP4, CHST15, SMARCA4,
ACTA2, ERMARD, MT-CO2, GSK3A, CLOCK, GAL, MIA, ACTC1, SLX4, RERE, RAD51C, LPA, FOXF1, PDCD1, TNC, SLC8A1, GLS, AGGF1, PRKG1, ZMPSTE24, MAP1B, SPG7, CSF2, MAP2K1, LGALS9,
MTA2, PGF, KCNA2, BMPR1A, PRTN3, RFXANK, ROCK1, FANCG, CTLA4, IL2, GLB1, KAT6A, RAC1, TP63, TMTC3, REG3A, QSOX1, GATA4, FANCL, FANCC, CD44, RARB, BRAF, ARVCF, NPHP3,
SSRP1, B3GLCT, PCGF2, PLA2G1B, SACK1H, DLEC1, GTF2IRD1, ERCC4, ADIPOQ, HYDIN, GLI2, NFATC1, BRIP1, NTNG1, EDN1, BRCA1, CRYBG1, TRRAP, MYH11, DTNA, RUNX3, ITCH, TBX2, SEC24C, MYLK,
PCNT, MYH7, KANSL1, MYCN, YWHAZ, TIPIN, SKIC2, ARG2, UFD1, ACTB, GJA8, KLF4, PTGIS, PTGS2, UMPS, CCN3, HGF, BCL2, ERBB3, GTF2I, DCC, HUWE1, RASAL2, ECE1, RPL5,
PORCN, XRCC2, DYM, MCTP2, MAT2A, HNRNPK, NR2F2, ASCC1, ART3, FOXE3, PIGQ, MTHFR, PALD1, COMT, PHGDH, POLR1C, PF4, MAD2L2, CHRNA4, CXCL5, AGER, PIK3CD, NPPA, NEK2, LMNA,
HMGB1, FAP, TP53, KAT2B, NCAPG2, CYP4F3, FBXW7, FBN1, PACS1, IL17A, NRDC, FOXC1, ALG12, CD96, TRPM8, MYOCD, PRKAR1A, CXCR4, SKIC3, RET, TRPM3, CLIP2, SLC24A4, TBX5, CCR5,
UROD, FANCF, CALCA, BECN1, BIRC3, MRPS16, PLAC8, CPEB4, AMER1, CHRM3, MMP2, LMO1, DLL4, IDH1, SIX6, FOXA2, ARF1, PTPN11, CYP19A1, STAT1, ANK1, TRIP11, WT1, SLC16A4, KDM5A,
FOXM1, ID1, IL4, LGALS1, RAD51, PTEN, WDPCP, PIM1, SEMA3D, SGSM3, PALB2, GJA1, C2CD3, SEMA3E, FANCA, GLI1, THOC6, LGALS3, SPECC1L, SLC6A4, ABCB6, FOXA1, ZEB1, PALLD, TKT,
ARG1, EPHB2, SMOC1, ARID1A, SUFU, GJA5, MMP7, STRA6, YY1AP1, XRCC1, ESCO2, LARS2, TGFB3, CYP2C18, ZNF148, CHAF1A, MUC1, SEL1L, AXL, FANCB, SMARCA1, NUCLEOLIN, USP11, FTO, NONO,
CDK4, PTPA, ENO1, NAMPT, FANCE, EIF4A1, BMAL1, SMPD2, MKS1, IGBP1, FLNA, JMJD1C, TPTEP2-CSNK1E, CRY2, CASR, RALBP1, CD40, SLC25A24, GAS6, KCNE5, TRAF1, UQCRFS1, TGFB2, POLR1D, BPTF,
MYRF, ARHGAP26, ALG8, TNFSF10, EIF4G1, CXCR2, MKKS, ACE, FOXC2, ARX, SPARC, NOTCH2, CYP2C9, KCNJ8, NR2C2, PTF1A, PUF60, SSR4, KAT6B, FBN2, USP18, FASN, TBX1, F3, MATR3,
UBE2C, PIK3CB, RAB2A, USP9X, PEX1, CRY1, DHCR7, GLI3, RREB1, APC2, PER1, CD24, MSX2, EPO, DACT1, DPM1, CLEC7A, ITGAM, MYC, CEACAM6, CSNK1E, SPP1, IGF1, SALL1, KCNAB2,
FREM2, KRT19, LIMK1, SOX9, PTGER4, PLAT, LHX2, MPC1, AMMECR1, ANXA2, NSD1, FANCM, HIRA, ARID1B, SETD2, SMAD4, SAMD9, GPC3, MAP2K7, RFWD3, INPP5E, ITGB4, DCLK1, PRSS2, CYP2C19,
LOX, SOX2, MEGF8, NEDD4L, KRT10, FGFR3, PER2, GPC4, ULK1, CCDC22, ARFGEF2, TFAP2B, CD274, NOS3, MAP3K7, SLIT2, TMEM94, CYP1B1, MBL2, CTU2, CXADR, CRP, TPO, TALDO1, CDKN2A,
GP1BB, ARL6IP6, MSLN, FANCD2, PDHX, CTNNB1, PIGT, DCK, AGT, PRDM16, KYNU, STS, CASP1, PARP1, COL18A1, KCNH1, TBL2, CDC42, DYNC2LI1, CFTR, USP22, TCOF1, CYP4F2, ARR3, DLC1,
ZEB2, TGFBR1, PDX1, CSK, HPGD, PTGES, HNF1A, SKI, TRIM13, RPL11, ACSL4, SIK3, ERBB2, TRAF7, SLC16A3

Link: https://www.disgenet.org/browser/0/1/0/C0013274
